Organism: Mus musculus
Source: miEAA, GO Annotations indirect mature

microRNAs (27):
mmu-miR-101a-3p, mmu-miR-105, mmu-miR-124-3p, mmu-miR-125b-1-3p, mmu-miR-133a-3p, mmu-miR-136-5p, mmu-miR-150-5p, mmu-miR-155-5p, mmu-miR-1971, mmu-miR-1981-5p, mmu-miR-19b-3p, mmu-miR-1a-3p, mmu-miR-223-3p, mmu-miR-26b-5p, mmu-miR-301b-3p, mmu-miR-31-5p, mmu-miR-3110-5p, mmu-miR-3112-5p, mmu-miR-340-5p, mmu-miR-362-5p, mmu-miR-376c-3p, mmu-miR-466b-3p, mmu-miR-466c-3p, mmu-miR-466p-3p, mmu-miR-5098,
mmu-miR-5125, mmu-miR-5127

microRNA set: positive regulation of smooth muscle contraction (GO:0045987)
